# DNAJB4

Organism: Homo sapiens
Source: miEAA, NPInter mature

microRNAs (79):
hsa-miR-3120-3p, hsa-miR-23b-3p, hsa-miR-194-5p, hsa-miR-222-3p, hsa-miR-25-3p, hsa-miR-302b-3p, hsa-miR-802, hsa-miR-545-3p, hsa-miR-340-5p, hsa-miR-30b-3p, hsa-miR-455-3p, hsa-miR-532-3p, hsa-miR-550a-5p, hsa-miR-346, hsa-miR-1284, hsa-miR-9-5p, hsa-miR-1909-3p, hsa-miR-2115-3p, hsa-miR-1910-5p, hsa-miR-551b-3p, hsa-miR-499a-3p, hsa-miR-2116-3p, hsa-miR-515-3p, hsa-miR-367-3p, hsa-miR-185-3p,
hsa-miR-30d-3p, hsa-miR-33b-3p, hsa-miR-148a-3p, hsa-miR-520d-3p, hsa-miR-30a-3p, hsa-miR-520a-5p, hsa-miR-92b-3p, hsa-miR-22-3p, hsa-miR-221-3p, hsa-miR-520c-3p, hsa-miR-519e-3p, hsa-miR-548c-3p, hsa-miR-152-3p, hsa-miR-624-3p, hsa-miR-379-3p, hsa-miR-302d-3p, hsa-miR-323a-3p, hsa-miR-885-3p, hsa-miR-7-1-3p, hsa-miR-23a-3p, hsa-miR-4276, hsa-miR-144-3p, hsa-miR-3171, hsa-miR-30e-3p, hsa-miR-7-2-3p,
hsa-miR-520f-3p, hsa-miR-664a-3p, hsa-miR-142-3p, hsa-miR-548v, hsa-miR-205-3p, hsa-miR-539-5p, hsa-miR-187-3p, hsa-miR-1825, hsa-miR-4277, hsa-miR-616-3p, hsa-miR-520d-5p, hsa-miR-217-5p, hsa-miR-520b-3p, hsa-miR-520e-3p, hsa-miR-23c, hsa-miR-139-3p, hsa-miR-466, hsa-miR-373-3p, hsa-miR-130a-3p, hsa-miR-524-3p, hsa-miR-371a-3p, hsa-miR-411-3p, hsa-miR-495-3p, hsa-miR-3065-3p, hsa-miR-3127-5p,
hsa-miR-3168, hsa-miR-3156-5p, hsa-miR-335-3p, hsa-miR-148b-3p
